GO term: mitochondrial RNA 3'-end processing
Species: Drosophila melanogaster
Database: Gene Ontology annotations
Description: Any process involved in forming the mature 3' end of an RNA molecule transcribed from a mitochondrial genome; occurs in the mitochondrion.
Identifier: GO:0000965
Parent terms: is a mitochondrial RNA processing; is a RNA 3'-end processing
Child terms with annotated genes: mitochondrial mRNA 3'-end processing (2); mitochondrial tRNA 3'-end processing (2)
Aspect: biological process
Evidence codes: IBA biological aspect of ancestor; ISS sequence or structural similarity

Genes annotated directly (3):
- CG31759 (uncharacterized protein): involved in, ISS
- PNPase (Polynucleotide phosphorylase): involved in, IBA
- Suv3 (Suv3 helicase): involved in, IBA

Further genes annotated to more specific terms (4):
angel, CG2100, MTPAP, RNaseZ
